# AGGGGGU

Organism: Mus musculus
Source: miEAA, miRBase Seed family mature

microRNAs (1):
mmu-miR-6930-5p
